# Wiz (widely-interspaced zinc finger motifs) (part 2 of 2)

Organism: Mus musculus
Source: TFLink, small- and large-scale evidence

Targets, continued:
Prkcb Nck2 Kif1b Asic3 Naa35 Cggbp1 Ccser2 Fut8 Cbx1 Yipf3 Sike1 Zfp420 Msi2 Pcdh15 Man2b2 Blvra Pde1c Atxn2 Thumpd1 Gdi1 Tmem106c Neu3 Dtx4 Slc2a8 Bms1
Vamp4 Ankrd12 Csf1 Mtmr9 Slc12a9 Tnk2 Actr2 Gemin6 Acbd3 Clip1 Zxdc Mfn1 Eif4a1 Nfkbil1 Dtx3l Eef1a1 D930020B18Rik Uggt1 Fsd1 Wdr91 Pctp Poc5 Rab11b Hdlbp Necab2
Cux2 Ccin Naf1 Rab4b Sephs1 Cdk7 Rhof Mrpl39 Rdh13 Hrh2 Mbtps1 Cyb5b Gpr137b Zfand5 Ptp4a3 Prrt4 Lig3 Furin Jak3 Fnta Nedd9 Pik3cd Slitrk3 Dpysl2 Gbx1
Sec14l2 Cited1 2310009B15Rik Lsm2 Gtf3c1 Syngr1 Ankrd39 Myrf Pigc Eif1ax Tmem35b Smpd2 Hax1 Trpm5 Sh3gl1 Hs3st5 Cdk9 Dpm3 Rnf220 Lsamp Pou2f1 Glipr2 Rtn2 Plekha6 Snapc3
Rhbdd3 Nedd4 Mydgf Prdm1 Slc6a8 Ppp2r5a Tex264 Med18 Mtss2 Slc25a5 Kdm7a Eri1 Tigar Ankhd1 Pabpc1l Myh11 Nudc Sema3f Lman1 Tmem175 Tmem63b Smndc1 Mapk9 Rusf1 Xirp1
Orai3 Hemk2 Kif4 Rps6ka5 Gm13275 Drap1 Kcnh1 Clic1 Homez Zfp872 H2ac15 Celf2 Rrp1b Gabbr1 Galnt2 Gad1 Ddhd1 Ascl4 Tmed4 P2rx3 Ccdc157 Zzz3 Fpgs Gpatch4 Ptcd2
Nmbr Erich2 Nme4 Atp2b1 Cpne3 Glt6d2 Lrrc75a Mosmo Smim26 Mettl18 Lcor Abcd4 Spc24 Pcdhac2 Dscam Samhd1 Ccdc177 Polr1c Zfp867 Mark2 Etfa Cryz Foxd2 Mapt Fabp5
Ube3c Ncoa1 Hoxa7 Mef2a Bcas3 Nab2 Peds1 Tas1r1 Lrsam1 Cct6b Rasa1 Mrpl27 Wwc1 Nfkbiz Cdr2 Ndor1 Mthfs Riox2 Unc50 Aipl1 Pogz Tada2a Hs2st1 Prex1 Stx8
Actr3 Exosc7 Llgl1 R3hdm2 Tomm20l H2ac18 Iars1 Tmem161a Zscan29 Pals2 Cd164 Pard3 Kat2b Chmp3 Lrrc3b Adam17 Smarcc1 Lrrc8d Phyhipl Zranb1 Gmnn Mrpl11 Trgv7 Limd1 Pgrmc2
Nucks1 Dele1 Klhl15 Aplp2 Gabrb3 Ssbp2 Arpc5l Adprs Abhd4 Wdr13 Mrgbp Ctr9 Tmem266 Commd2 Phactr1 Ccpg1 Fzd3 Dnajc15 Ncam2 Rpia Chchd2l2 Dctn4 Elp3 Ccdc61 Rab23
Tmt1a Rasgef1c Mthfd1l Ubr7 Bmpr1b Stxbp5 Cdan1 Coq4 Mphosph10 Lrrc1 Rnf43 Tnfrsf11a Cdadc1 Tent5b Mtmr1 Polb Jrk Smad2 Nicol1 Pcmt1 Gm20431 Cenpo Tmem170b 6820408C15Rik Carmil1
Prxl2a Nab1 Cdc42 Mest Tmem60 Abca14 Sphkap St3gal5 Angel1 Cox20 Ttbk2 Poli Sec31a Pbdc1 Orai1 Kiss1r Hacl1 Nek9 Cox14 Mrpl32 Marchf8 Psmc4 Sigmar1 Tmub2 Zfp580
Ube2n Metap1d Unc5c Polr3f Uqcc4 Cpt2 Knstrn Lmo1 Rnf217 Slmap Fam135a Ephb6 Kbtbd8 Chd7 Nphp3 Nap1l1 Zfp799 Lars2 Ppp1r9a Ubl3 Rps3a1 Wasl Atp11b Sema3d Alg3
Slc10a7 Lrrtm3 Dip2a Bysl Bend7 Golga7b Macroh2a2 Zfp68 Det1 4933408J17Rik Slc5a3 Cenpx Slc35b3 Hdac8 Pou2f2 Ptpn9 Mrps12 Rnd2 Zfand2b Creb5 Tmem63c Tor1aip1 Sgms1 Uchl5 Lgalsl
Elp2 Mrpl3 Gm20390 Skic2 Prodh2 Pcdh1 Anapc13 Fchsd1 Mau2 Slc25a46 Fam219a Rrp7a Fbxo47 Pcgf3 Ubr5 Cirsr Asph Tmem145 Nucleolin Rdh10 Gas7 Plxnb1 Alms1 Myo10 Alg11
Nsun6 Ltbp2 Dimt1 Zfp444 Gm28557 Zfp26 Clic4 Bbx Siah1b Nhlrc1 Mta1 Adgb Vps72 Mul1 Ccdc124 Atp8b1 Ca10 Crhr1 A630001G21Rik Srp14 Dexi Suds3 Ran Gm13278 Plcb1
Mob1a Pygb Sesn3 Arfgap2 Trio Kctd15 Zfp239 Zfp746 Il3ra Slc11a2 Spout1 Gemin2 Ppfia2 Ints10 Cfap263 Ube2q1 Ttc21a Arih1 Trp53inp1 Plcl1 Scpep1 Vti1a Tut7 Stt3b Vars2
Man1b1 Jazf1 Unc45a Sapcd2 Ubxn2b Mllt1 Psmd3 AU041133 Zswim2 Lemd1 Srsf2 Ifngr1 C1qbp Rasal2 Rpl12 Serinc1 Sf3b3 Mtx3 Dnajc5 Pcdhgb4 Pnpt1 Ythdf3 Ctps1 Kdg4 Scarb2
Atl1 Ripor2 Fermt2 Gsto2 Dhx9 Mdm2 Slc2a1 Toe1 Vps35l Larp7 Dnaaf19 Nck1 Rpl26 Slc25a23 Hoxc5 Dgcr6 Ubc Reln Brca1 Gfpt1 Ncaph2 Churc1 Tesmin Tex2 Cnnm2
Prrt1b Ccdc50 Sf3b2 Dbil5 Psmd4 Fbxo46 Nae1 Cd22 Srsf9 Tnfsf12 Mapkap1 Gstz1 Tex261 Naa40 Zc3h10 Wdr55 Anapc4 Dnai2 Srprb H4c1 Itpk1 Pcdhb11 Ptgr3 Dcbld2 Acot9
Ankzf1 Mdm4 Sfxn3 Kdm4b Tmed8 Dad1 Atp6v1a Stk32b Hddc3 Bivm Rfx7 Slc16a10 Zfp697 Impa1 Ube2s Zfp568 Shoc2 Pacsin1 Esf1 Pdgfc Pds5b Sdhaf2 Utp25 Coq3 Bhlhb9
Bmpr1a Tmem11 Ppwd1 Dkc1 Zfp639 Gm28539 Acss2 Hebp1 Tceanc2 Slc35f4 Mettl2 Tmem39b Tmem126b Pdk2 Cldnd1 Ctu1 Efnb2 Zfp61 Ranbp2 Itgb3 Fan1 Gm26920 Cables1 Eif5 Jmjd1c
Sidt2 Tmem121b Baz1a Psmb6 Exoc1 Lsr Washc1 Smg7 Maip1 Smim29 Syt1 Comtd1 Eif2b3 Phf21a Pcid2 Gm2237 Cwc25 Bcl2l11 Ptrh1 Ubxn6 Cdk5rap2 Lamtor1 Arglu1 Clspn Dap3
Dynlrb1 Mc3r Dohh Hps4 Zfp282 Pcolce2 Ccdc47 Mllt3 Zfp646 Commd1 Csnk1g3 Pstk Slc30a1 Ube2v2 Smg5 Zbtb34 Mex3c Tpt1 Ophn1 Plcb4 Gcc1 Mtch2 Zfp770 Thap4 Arhgap18
Plxna2 Mfap1a Tirap Adss2 Klhdc9 Acads Dnajc6 Fam163b Itgb4 Zfp287 Nomo1 Dcaf15 Tcstv6a Tmem170 Ccdc43 Dock3 Rnf144a Dnajc1 Prrg2 Ccdc88c Ltbp4 Haus1 Rims4 Prr33 Ncoa4
D5Ertd579e Fgf9 Lrrc75b Riok2 Thoc3 Cep63 Rictor Kdm5a Zfp329 Nbdy Slc29a3 Zcchc3 Aldh18a1 Aff4 Ttl Atxn1l Samm50 Irf7 Jag2 Asb7 Capza1 Afp Adgra3 Cops8 Zbtb10
Tmem185b Tgfbrap1 Lpcat1 Atp5mj Dbf4 Nkd1 Atg13 Gtf2ird1 Pik3r2 Gtf3a Trp53rkb Accs Rbm48 Zfp551 Fnip1 Mlec Mmp16 Rplp0 Otud4 Oma1 Mrpl22 Phb2 Tmed7 Fbxl8 Ttc8
Tnfaip8l2 Limch1 Vegfb Psmd11 Col19a1 Snrpg 4930524J08Rik Mrpl49 Kif26a Mat2b Eps15 Ranbp6 Eaf2 Amz2 Large1 Hacd3 Nelfe Noc3l Phf2 Cdc25a Mbp Flnb Zfp575 Slc25a12 Troap
Shcbp1 Xpnpep3 Adra2b Zeb1 Ap5s1 Tmem79 Mcph1 Jak2 Lrwd1 Wdr12 Abcd3 Sema3a Kif2a Ocel1 Cdt1 Rpl15 Piga Mapre1 Sec61a1 Nrn1l Bid Tsr2 Acot12 Heatr3 Stim1
Cacybp Whamm Kif9 Ankrd2 Hspa5 Ror1 Ephb3 Rxra Sfswap Dcdc2a Serp1 Myef2 Iqcg Txnrd3 Smg6 Zfp871 Rpgr Tox4 Gtf3c3 Fhit Ppp1r12a Whr1 Hdgfl3 Mthfsd Pick1
Ccdc62 Col1a1 Crim1 Trim39 Supt6 Mcrs1 Fam110a Slco2b1 Baz2b Fntb Mettl9 Tmem62 Mfsd11 Nudt16 Zfp128 Slf2 Tomm6 Sdr39u1 Acsf3 Timm44 Rbm39 Cops7b Kctd12 Kif21a 1700010I14Rik
Pole4 Lrrc14 Esco1 Odad3 Rad23b Immp2l Cercam Bdh1 Sco2 Picalm Babam2 Rnf130 Gtf2a1 Oacyl Atp1b2 Dnajb5 Oser1 Syne4 Timm23 Yif1a Clcc1 Etv6 Afap1l2 Slc48a1 Stat3
Emc9 Mier1 Tomm20 Dus2 H2ac8 Sirt1 Zbtb40 Bcl7b Vdac2 Msl2 Uhrf2 Ifit2 Smim5 Tmem68 Egf Irak1 Mrpl34 Cacna2d1 Pcyt2 Rbck1 Lrrc41 Umps Zfp593 Gon7 Iqgap2
Lin9 Rab1a E2f5 Mtnap1 Orc6 Pcbp2 Slc22a23 Dnah7a Yipf6 Klf3 Celf3 Gpr176 Hsd11b1 Tmem208 Tdrd3 Eif2ak4 Mns1 Skic8 Fem1a Cpne5 Slc25a13 Cyp1b1 Zfp597 Scp2 Map3k6
Foxred1 Tmem126a Mtx1 Necap1 Commd1b Entrep3 Lsm4 Ak6 Repin1 Rrbp1 Pcdhb16 Ptpru Ank1 Stat5b Hcn1 Nrg2 Tmem67 Slx1b Pcx Slain1 Daglb 2610021A01Rik Dph3 Fbxl20 Eml6
B9d1 Spns1 Kdm1a Atp5mc3 Cplane2 Trmo Grb10 Esco2 Mrpl42 Eef1akmt2 Scarb1 Hmgn1 Rprd1b Rps6ka3 Rpp25l Agpat3 Wasf1 Cbfa2t3 Pus10 Chmp6 Appbp2 Atxn3 Spred1 Rrs1 Eif4e
Tzmp1 6430548M08Rik Hbegf Agrn Bag2 Grid2ip Rai2 Trp53i11 Ttc39b Htr1a Tph2 Mcc Otud1 Lmbr1 Ahsa2 R3hdm4 Mgat5 Map3k5 Wdr70 Epb41l4b Lad1 Sclt1 Lcorl Mrps17 Aifm1
Iglon5 Emc10 Mdn1 Wnt9b Tcerg1l Nop58 Rnls Surf2 Galnt9 Rpl36 Hmox1 Tcf7l2 Ilrun Eloc Prkcq Atr Zfp712 Sh3bp5 Osbpl8 N4bp2 Tmem220 Zfyve27 Pip4k2a Nbea Dnajc13
Pcnx2 Anp32b Sdhc Letmd1 Zfp319 Gnao1 Znrf2 Trmt10c Zfp677 Ogfrl1 Agtpbp1 Fbll1 Lrr1 Ginm1 Zfp786 Klhl18 Cisd2 Slc7a2 Fgf15 Tmem201 Atxn7l1 Prickle2 Yipf5 Taf9 Abca2
Jade3 Cand1 Zfp248 Tbc1d7 Mcm3ap Fasn Acad12 Rpl36a Apaf1 Rbm45 Lcp1 Slc12a4 Pgp Gprasp3 Pomgnt1 Tram1 Doc2a Morc2a Ccdc12 Uqcc6 Magoh Onecut3 Hecw2 Gpatch8 Arhgap21
Atosa Neurl1a Tbc1d1 1700056E22Rik Gart Ccdc97 Vma12 Wdfy1 Tdg Nfkbia Klhdc2 Psmd7 Syt7 Ralgds Rsad1 Nubpl Erg28 Add1 Hepacam2 Prima1 Nufip2 Cacna2d3 Mtap Nkapd1 Ndel1
Arhgef28 Syn3 Ang Izumo4 Spag1 Mpz Atpaf1 Pcdhb17 Enoph1 Taf15 Tsr1 Prkar2a Zfp619 Nipsnap2 Xkr4 Cdk5rap1 Megf10 Ryk Chmp1b2 Map2k2 Rcor1 Cep68 Arhgef16 Gm3468 Sh3glb1
Nfs1 Napg Pdik1l H3c2 Sgk3 Pdcd7 Eny2 Nrtn Pafah2 Crtac1 Acvr2b Gins4 Ndufaf2 Pbx1 Tmem184b Cdkl4 Pex3 Dhrs7 Ostc Grin2a Mmd Hcn4 Ahcyl1 Add3 Pdzd11
Fars2 Grb14 Rusc2 Nfyb Ap5b1 D630036H23Rik Ehbp1 Sik1 Cemip Tatdn2 H2ac13 Vps4a Mtln Ogfod3 Son Cep120 Usp47 Drc3 Kif1c Ercc4 Irx6 Hdac4 Enpp4 Mob4 Ralgapb
Zdhhc12 Tsen15 Dpy19l1 Acbd4 Mrpl41 Hipk3 Stk4 Mogat1 Pde7a Asphd2 Eif4a3 Tmsb10 Ndufb10 Rccd1 Mrpl21 Ggnbp1 Lrrc15 Map1a Bacc1 Eif1a Lats2 Tpm1 Cirbp Zbtb16 Nrde2
Kdm3b Wdr38 Ttll9 Slc8b1 Tmem117 Depdc7 Hspbap1 Septin7 Psmd12 Pex12 Gabpb1 Crocc Eif4a2 Ctu2 Pxylp1 Olfml3 Zkscan4 Snx13 Dclk2 Slc25a14 Nmnat1 Mrps16 Ecpas Vps52 Ube2i
Prkra Pknox2 Eif4g2 Mettl13 Ckmt1 Bdnf Mios Unc5a Retreg3 Ldah Sptbn1 Flrt3 Znhit6 Fndc3b Larp1 Tardbp Chmp4b Golgb1 Cuedc1 Mettl17 Glrx2 Idh3b Ddx59 Trub2 Map2
Elavl4 Zfp113 Ate1 Gm13090 Mpc1 Map2k4 Bloc1s2 Cog2 Mtmr10 Nle1 Tdrkh Rnpc3 Cnep1r1 Gusb Med8 Larp4 Nup153 Zfp451 Dph7 Pigl 2010315B03Rik Tbc1d9 H13 Apbb2 Ccne2
Pdzd8 Gnai1 Reps1 Pak4 Bak1 Cops2 Cdkl2 Lemd3 Romo1 Apba2 Rrp15 Cep112 Wac Mttp Rmnd5b Ccdc181 Zfp37 Nkiras1 Nek4 Rhobtb1 Zrsr2 Rpl29 Nbn Ccdc18 Nr1h2
Hlcs Wdr75 Oxr1 Tbc1d9b Zfp74 Echdc2 Tmem43 P3h3 Dgat1 Mtmr2 Rarg Rpl5 Mink1 Med14 Hmgn2 Lingo1 4933406P04Rik Ddx17 Naa25 Lrp2bp Scaf8 Lamp2 Katnip Dffb Txnl4a
Atxn7l3 Thoc1 Rbpj Pdp2 Irak3 Dnai7 Rraga Dhx40 Map4 Zbtb22 Ubxn8 Fkbp15 Rrm2 Camk2n2 Tmem101 Mims1 Ccdc34 Heg1 Ccdc107 Rrn3 Mrpl18 Tspan12 Slc75a1 Gtf2b Bod1l
Abca17 Axdnd1 Rnf214 Slc22a15 Oaz2 Oxct1 Prss36 Sphk1 Klf9 Ubap2 Ube2d3 Tor2a Egln1 Auh Grsf1 Ncoa2 Zbp1 Zbtb41 Ccl25 Dcun1d4 Tradd Elf3 Mfhas1 Zcwpw1 Mterf3
Galnt17 Rgs9 Smarcd1 Lclat1 Psip1 Sec22a Wdr48 Dnm2 Tbc1d19 Smc3 Dnajc11 Rab8b Srp19 Exoc5 Sufu Gas2 Secisbp2 Atad1 Slc6a19 Usf2 Pradc1 B4galnt1 Nrg4 Wdfy2 Spdya
Srrm2 Akt1 Tpst2 Zfp423 Sec24a Morf4l2 Slc38a7 Tsc1 Ttll5 Asb4 Ttc9c Celf4 Nedd4l Zfp866 Fh1 Cadm4 Pip4k2c Dpp6 Osbpl5 Rcor3 Wipi1 Lama1 Plpp5 Hibadh Mycl
Pih1d2 Hbs1l Maskbp3 Stk35 Slc71a2 Gbf1 Lrrc7 Dok7 Dnajc4 Pias2 Aunip C2cd2l Adat3 Pcdhgb2 Zswim6 Vegfa Pusl1 Kat6a Zfp169 Xab2 Dnajc16 Mlh1 Far1 Wdr26 Dipk2a
Hmbox1 Zbtb6 Tbc1d22a Slitrk2 Gm10961 Bahcc1 Heatr6 Fgf14 Smim12 Cdk8 Phip Ssrp1 Rps6kb1 Rffl Pdgfra Ptprs Shld2 Rab36 Khk Osbpl6 Gpr63 Il4ra Osbpl7 Mafb Rida
Ift20 Msl3l2 Fmnl3 Cul1 Ppm1h Tmem87b Wdfy3 Rasl2-9 Parl Cntn1 Atf7ip Nedd1 Polr2j Wrap53 Glb1l Crls1 Tubd1 Ubl7 Basp1 Gucy1a2 Sct Cxxc4 Agfg1 Elmo1 Fam174a
Pak5 Rbbp6 Aatf Lrrc58 Sumo2 AW554918 Ube2e2 Nme1 Klhl11 Ercc6 Tyw3 Timm21 Ca7 Sel1l Ntaq1 Foxn2 Vopp1 Aup1 Nol4 Rbm26 Ddb1 Pak1ip1 Nol11 Elp5 Gm5475
Dusp1 Smc2 Ppfia1 Luc7l2 Phactr3 Sos2 Sdcbp Nkain2 Smurf2 Alox5ap Trpm3 Adamts17 Tmem14a Fkbp4 Slc25a22 Snip1 Svil Hnrnpu Mfn2 A830005F24Rik Fus Brdt Fcsk Rdh14 Ranbp9
Atp5mc2 Fam3c Rpap2 Ankrd44 Ruvbl1 Ywhaz Rxfp3 Paxbp1 Mob3a Pigg Dhfr Shld1 Pgam1 Brd2 Catip Armc1 Dcaf10 Gfm1 Ccdc59 Ufd1 Rap1b Zfp691 Setd1b Vps50 Phtf2
Rgp1 Igsf9 Med19 Nipsnap1 Cpne7 Ube2d1 Aif1l Rpl13a Set Zscan12 Marchf11 Ccng2 Homer1 Fbxl5 Dlg5 Usb1 Rps6 Atp5mg Hbq1b Cul7 Rbm17 Grpr Kin Dtwd1 Crybg1
Ppp2r2b Chchd1 Sec23a Stx12 Smim30 Spata17 Ttc39d Tbk1 Zscan25 Nufip1 Trex1 Scn1a Cuedc2 Cfap299 Vwa1 Gphr Samtor Apoo Pura F3 Szt2 Ccdc92 Tmem229b Bicdl1 Lrrc45
Klhl35 Mtor Gm10941 3110070M22Rik Xpa Hs1bp3 Myl6 Pdk3 Gstm7 Mgst3 Gemin5 Kif15 Nr1h3 Vangl2 Pnpla7 Dap Zswim4 Ap5m1 Gm20422 Nrsn1 Slu7 Mef2d 2810021J22Rik Gaa Ythdf2
Msantd3 Pfas Mrpl30 Srcin1 Fgf13 Ttc5 Ppp2r3a Ephx1 Stk3 Pxn Rab2b Khdrbs3 Clock Tbca Plcl2 Rassf1 Scap 6430550D23Rik Cstdc2 Cystm1 Twf1 Traf5 Zfp41 Usf1 Gtf2h2
Itgbl1 Adprm Aamdc Tnfaip1 Zfp386 Mutyh Abhd18 Morn5 Faap100 Ddx1 Polr1has Npnt Trim24 Fxr1 Flot2 Abhd14b Tmem163 Zfp800 Usp2 R3hcc1l Naa60 Terf2 Amdhd1 Zfp747l1 Paip1
Klhl24 Prpf4 Tor1aip2 Uggt2 Tyw5 Arhgap26 Prickle4 Tgif1 Tnfaip3 Galnt16 Nup107 Nckipsd Shank2 Sgcz Il6 Fam133b Ogdh Rtl9 Dhx8 Thsd4 Usp9x Zfc3h1 Psma6 E2f1 Mospd3
Tyms Epc1 Aldh7a1 Med17 Ago1 Qtman Get4 Pih1d1 Sncb Atg16l2 Them6 Inpp4a Atp2b2 Hnrnpc Zfp90 Prrc2c Sf3a1 Arnt Pex10 Ess2 Tcam1 Clu Top1 Abi2 Psma3
Wdr74 Tmtc2 Adam9 Zc3h7a Scamp2 Fam90a1b Rpgrip1l Cnot3 Amd1 Gemin4 Glis2 Prrg3 Fdxacb1 Camk1 Rgl1 Hectd1 Zfp341 Pstpip1 Gzf1 Fkbp5 Rad51ap2 Slc38a9 Atp6v1d Slc7a7 Ppp3cc
Cox16 Cntrl Acot13 Fam98c Zfpm1 Tnfrsf21 Hoxb5 Gpr61 Idh1 Psg16 Hps5 Cad Atp5if1 Mrps26 Ppef2 Shmt1 Hexa Cemip2 Sorl1 Atp6v1e1 Pigp Cdc45 Slc25a19 Cilk1 Xkr6
Cat Lyrm4 Thbs3 Chd1l Col27a1 Man1a2 Gm527 Poglut1 Lrrc42 Brpf3 Cyp24a1 Spin1 Ntpcr Phf21b Vapb Zfp850 Depdc1b Zpbp2 Zmiz2 Ppp4r4 Gap43 Mamld1 Fam162a Rap2a Xrcc2
Rangrf Ropn1l Pisd Cebpa Cherp Psme1 Bloc1s3 Timmdc1 Lima1 Sepsecs Snrpb Idua Trim41 Rsph3a Gm10964 Phkg1 Nsmaf Tbata Pigh Dglucy Rps15a Arhgef11 Rrp1 Atp9b Amigo3
Mterf4 Eef1d Phax Dek Gpr27 Map2k1 Gm15217 Stard3 Tmed5 Pmf1 Tmbim1 Nacc1 Rfwd3 Rprm Rpn2 Nprl3 Metap1 Mmgt2 Atat1 Nup43 Senp1 Agl Rtn4 Mettl5 Phlpp1
Nceh1 Mak16 Wnk2 Preb Enpp5 Mgll Sdhaf4 Efr3b Defb36 St13 Sos1 Dixdc1 Tinf2 Specc1 Ppp4r1 Uqcc5 Eml4 Zfp12 Adrm1 Cdipt Lrrk1 Nsmce2 Rap1gds1 Sh3rf1 Srebf1
Rapgef2 Ccdc149 Zup1 Hint3 Mrps6 Zfp703 Cfap157 Adra1b Flna Rc3h1 H3c1 Gtf2h1 Micu1 Ciao1 Shcbp1l Marchf7 Kctd20 Coq8a P2rx7 Nfu1 Exosc4 Ttn Scrn3 Rps2 Rps18
Ppp2r3c Fndc11 Pitpnm2 Rab35 Bcar3 Raver2 Ly6h Ubxn11 Zfp583 Morf4l1 Tmem270 H2az1 Cyb5d2 Zdhhc23 Alkbh5 Tuba4a Nup54 Zfp947 Chchd7 Abca3 Phf1 Kctd21 Arf4 Scn2a Adam23
Zc3h12c Yy2 Timm17a Flt3l Rasl12 Mtpap Zfp606 Dynlrb2 Eif2s3y Ccdc191 Zfp335 Wnt11 Spon1 Ybx1 Pepd Pfdn4 Dnaaf10 Defb30 Caskin2 Rpl28 Akr1b8 Fgd5 Lbhd1 Galt Amotl2
Hyou1 Mrrf Ergic3 Gnaq Mrpl44 Stpg1 Atp1b3 Ptpre Mlh3 Galnt13 Riox1 Vamp1 Tmtc1 Kmt5a Ephb2 Poglut2 Peak1 Foxj3 Fbxo42 Pcnp Zranb2 Srsf10 Smim18 Gnaz Rhcg
Ntrk1 Arfgef3 Gnptab Mbd2 Casp2 Ajm1 St7l Cpne4 Rpl19 Dhps Taf4 Uqcc1 Rab2a Trib1 Kbtbd12 Cox18 Pank3 Pop7 Eif2s1 Cibar1 Sox30 Ino80 Pygo2 Coa5 Fau
Insyn2b Aco1 Nfasc Phka2 Slc25a40 Pdlim2 Ippk Cnot11 Orc3 Cpne8 Iqsec1 Cul4a Caln1 Lrrc24 Sod1 Atg4c Ap1m1 Armc5 Kpna3 Tspan2 Bola2 Lmo2 Tbl3 Zdhhc6 Wdr37
Ptpn12 Terf1 Cux1 Mrps18a Spart Cnksr2 Lgr4 Lysmd1 Srek1ip1 Gak Sec62 Trmt10a Aldoa Chst2 Ap4e1 Crebzf Txndc11 Ctbp1 Ilkap Il6st Jtb Atp2a2 Rps14 Rnf32 Prkag2
Alox12e Zfand2a Actr1a Klhl22 Mitd1 Spata6l Abl1 Xtbd1 Scaf11 Rab7 Deptor Ammecr1l Plk2 Nktr Actl6a Cep41 Dnm3 Odr4 Atrx Mocs1 Cage1 Slc35b1 Zfp668 Mast4 Lsm11
Zfp560 Usp34 Tjp1 Socs7 Nicn1 Lrrc28 Kctd7 Rmdn3 Pmm1 Pced1b Tomm34 Tmod4 Fam199x Tsfm Mob3b Ephx2 Mccc2 Dctn5 Fam50a Leng8 Ablim3 Cxcl11 Letm1 Tsc22d2 Erlin1
Cltc Wee2 Slc39a8 Lrp11 Bhlhe41 Coq10b 3300002I08Rik Cask Alcam Sumf2 Rufy3 Kifc3 Nob1 H2ac6 Ccdc51 Dzank1 Pabir1 Atxn2l Zc3h18 Hoxc10 Eftud2 Fam181b Slitrk5 Washc2 Rab11fip5
Slc30a7 Rnf44 Npepl1 Trim13 Ark2n Rhot1 Alkbh1 Atg14 Vcf1 Ndufs7 Aar2 Soat1 Tacc1 Zcchc14 Snap91 Bclaf1 Thra Nkd2 Smyd4 Oat Noc4l Sgf29 Spryd3 Ptpn2 Cblb
Nup133 Crem A430033K04Rik Atg9a Pde11a Hspb6 Fkbp8 Raver1 Appl1 Use1 Thg1l B4galt6 Fis1 Usp35 Fancl Ankle1 Sfr1 Adgre5 Selenos Arhgef10l Nelfa Adam11 Bri3bp Srpra Sik3
Lins1 Ubtd1 Pik3c2b Trp53 Pepf Kirrel3 Ehd2 Pdcd5 Cenpk Zfp661 Pank4 Ttll6 Zfp60 Edem2 Haspin Tmem223 Dmac2 Cyth2 Eid1 Dennd6b Ppme1 Tmem128 Septin8 Ttc12 Prkx
Cmss1 Ppp1r35 Pomgnt2 Vdac3 Zfp536 Llgl2 Arhgef5 Ap2a2 Tab1 Carnmt1 H2ac4 Ubxn2a Hcfc1 Otud6b Kmt2d Tent4a Sertad1 Pdia3 Btf3l4 Il10ra Eapp Spg11 Pcf11 Xndc1 Iqcc
Aox3 Faap20 Zfp846 Zc3hc1 Prelid1 Dyrk2 Naa20 Dido1 Tpp2 Fam13b Mix23 Diaph3 Rps23 Tgfb3 Dlg3 Fastk Abcf3 Rbm12b1 Nxf1 Eid2b Mtx2 Gemin8 Faf2 Kiaa0100 Nono
Atg16l1 Gorasp1 Ccdc57 Rapgef1 Dync1li1 Lamtor2 Hnrnph3 Camta1 Grid2 Tsen34 Rbmx Trpc1 Ubap2l Adgrl4 Dram2 Btrc Cyth1 Mettl21a Gpatch1 Radil Mib1 Tent4b Trappc6a Ptp4a2 Uxs1
Pitpna Spata3 Wdr7 Slc35e2 Atp8b2 Ric3 Kalrn Ddx27 Zfp51 Adnp Hnrnpk Arrdc4 Cnr1 Ehmt2 Srsf11 Bambi Zfp446 Srrm3 Ddx11 Tlk2 Nsmce4a Cdc73 Hps1 Dnajb9 Eme1
Txndc12 Tpr Tmem143 Atp5f1a Eci2 Dctn1 Cimip5 Zbtb45 Zfp788 Gdpd2 Oard1 Tfeb Plekhg1 Trmt6 Smap2 Tulp4 Klf8 Unc5b Slc20a1 Stau2 Eef1g Ccdc146 Prkdc Dusp11 Smc4
Uqcrc1 Adgra2 Polr3d Ntrk2 Shisal2a 2310061I04Rik Stat5a Slc50a1 Trmt44 Rbbp9 Meltf Cmtm5 Rbks Tmem263 Zfp563 Pigb Mia2 Cyb561d1 Mei4 Npc1 Sap25 Rmc1 Tbc1d14 Kpna4 Dpp8
Stn1 Azin1 Ap2s1 Foxs1 Amn1 Tspan5 Coa6 Emd Sugp1 Sppl3 Sec16a Mus81 Nr2f1 Nmnat3 Dab2 Ppil6 Ttf2 Ikbkg Mrps33 A130057D12Rik Batf2 Slc60a1 Msl1 Dtnb Usp10
Nrbp1 Spry1 Zfp595 Rai1 Samd15 Nop10 Mbnl2 Arfgef1 Napepld Zfp398 Zbed6 Dhx16 Ttc4 Pop1 Dnah17 Tsc2 Meaf6 Cep164 Arsg Zdhhc21 Eif5a Psmd2 Nav3 Calm1 Ncbp3
Ppp6r3 Zfp143 App Fam193a Cdk13 Snrpc Gpalpp1 P2rx4 Dnai1 Gtpbp1 Rsl1d1 Ckap5 Abcf1 Kif23 Hp1bp3 Pcgf5 Znrf1 Pwwp2a Dhx29 Gm29609 Tgfb2 Tbc1d2 Cracdl Casp8ap2 Snx7
Zdhhc4 Hnrnpf Med30 Pgm3 Rer1 Entpd6 Kmt2e
